Organism: Mus musculus
Source: miEAA, GO Annotations indirect mature

microRNAs (1):
- mmu-miR-27a-3p

microRNA set: negative regulation of mitochondrial RNA catabolic process (GO:0000961)
